Transcription factor: lin-13 (Zinc finger protein lin-13)
Organism: Caenorhabditis elegans
Source: TFLink, small- and large-scale evidence

Targets (2141):
aagr-3, aak-2, aakb-2, aakg-5, aars-1, aat-3, aat-9, abce-1, abcf-2, abcf-3, abhd-11.2, abhd-5.2, abt-2, abtm-1, acbp-1, acd-5, acdh-12, acdh-3, acdh-9, ace-4, acer-1, acin-1, acl-1, acl-3, acl-6,
aco-2, acr-17, acr-18, acs-19, acs-2, acs-4, acsd-1, act-1, act-2, act-3, acy-3, adk-1, adpr-1, adr-1, adss-1, agef-1, agl-1, agt-2, ahcy-1, ahsa-1, ain-1, aip-1, aipl-1, ajm-1, aka-1,
akap-1, akap-17A, akir-1, akt-2, alg-2, alg-5, algn-13, algn-14, algn-5, algn-6, algn-7, alh-1, alh-9, allo-1, aly-2, ama-1, amt-2, anat-1, angl-1, ani-1, ani-3, ant-1.1, apa-2, apb-1, apg-1,
app-1, aps-1, aps-2, aps-3, aptf-3, aqp-9, arf-1, arf-6, ari-1.1, ari-1.4, arid-1, arl-13, arl-8, arp-11, arrd-14, arrd-19, arx-2, arx-3, arx-7, asb-2, asd-1, asg-1, asg-2, ash-2, atad-3,
atf-6, atf-7, atfs-1, atg-10, atg-16.1, atg-16.2, atg-18, atg-3, atg-9, atg9, atgl-1, athp-1, atln-1, atm-1, atp-1, atp-3, atp-5, attf-2, attf-3, attf-6, atx-2, ave-1, avr-15, baf-1, bag-1,
bath-1, bath-24, bath-36, bath-38, bath-40, bath-42, bath-44, bath-45, bca-2, bcl-7, best-13, best-20, best-8, bet-2, bir-1, bir-2, bkip-1, bli-6, blos-2, blos-7, bmk-1, bmy-1, bpnt-1, bra-1, brc-1,
bre-1, bre-4, btb-14, btb-20, btbd-10, btf-1, bub-3, calu-1, cap-1, cap-2, car-1, cas-1, cash-1, cav-2, cbn-1, cbp-1, ccar-1, ccch-3, ccdc-47, ccf-1, ccnk-1, ccr-4, cct-1, cct-3, cct-5,
cct-6, cct-7, cct-8, ccz-1, cdc-14, cdc-48.1, cdc-6, cdc-73, cdd-2, cdh-1, cdk-11.2, cdk-12, cdk-5, cdk-7, cdk-9, cdkr-3, cdl-1, cdt-1, cebp-1, cebp-2, cec-2, cec-5, cec-7, ceclc-5, ced-1,
ced-5, cee-1, ceh-100, ceh-38, ceh-39, ceh-62, ceh-74, ceh-83, ceh-91, ceh-92, cel-1, cept-2, cest-13, cest-3, cest-5.1, cey-2, cey-4, cfap-36, cfim-1, cgh-1, cgt-3, chaf-2, chat-1, chch-3, chd-7,
che-14, che-6, chin-1, chk-1, chl-1, chmp-7, chst-1, cic-1, cids-2, cin-4, cisd-3.2, cit-1.1, cit-1.2, cJTB-like, cka-1, ckb-4, cku-70, cku-80, clec-104, clec-123, clec-125, clec-126, clec-150, clec-169, clec-172,
clec-195, clec-2, clec-205, clec-254, clec-53, clec-57, clec-87, clh-5, clic-1, clp-4, clp-6, clpf-1, clpp-1, clpr-3, clr-1, cls-2, cls-3, clsp-1, clu-1, cmk-1, cnb-1, cnc-7, cnk-1, cnnm-2, CNT,
cnt-1, coa-1, coa-3, coa-4, coa-5, cogc-2, cogc-4, coh-3, coh-4, col-104, col-106, col-111, col-185, col-2, col-38, col-40, col-45, col-52, col-63, col-71, col-72, col-8, copb-2, copd-1, copg-1,
copz-1, coq-3, cor-1, cox-10, cox-14, cox-4, cox-5A, cox-5B, cox-6B, cox-6C, cpar-1, cpf-1, cpf-2, cpg-1, cpn-1, cpn-3, cpr-6, cpsf-1, cpt-2, cpz-1, crh-1, crn-1, crt-1, csb-1, csc-1,
csn-1, csq-1, csr-1, ctf-4, cts-1, cua-1, cul-3, cul-4, cup-14, cup-2, cutl-20, cyb-1, cyc-1, cyc-2.1, cye-1, cyk-4, cyl-1, cyn-1, cyn-10, cyn-15, cyn-3, cyn-4, cyn-7, cyp-13A2, cyp-14A4,
cyp-25A4, cyp-33C2, cyp-33C6, cyp-33C7, cyp-33D3, cyp-43A1, czw-1, dab-1, dad-1, daf-10, daf-15, daf-16, daf-18, daf-19, daf-2, daf-22, dagl-2, dao-5, dars-2, daz-1, dbt-1, dcaf-1, dcap-1, dcap-2, dcn-1,
dcp-66, ddp-1, ddx-15, ddx-17, ddx-23, ddx-35, denn-4, dgat-2, dgk-4, dhcr-7, dhhc-14, dhhc-4, dhhc-7, dhhc-9, dhs-11, dhs-2, dhs-25, dhs-3, dhs-8, did-2, din-1, disl-2, dlc-1, dld-1, dli-1,
dmd-3, dml-1, dmsr-2, dna-2, dnc-2, dnc-3, dnc-6, dnj-10, dnj-11, dnj-12, dnj-13, dnj-14, dnj-15, dnj-19, dnj-22, dnj-28, dnj-29, dnj-8, dnj-9, dnsn-1, dohh-1, dolk-1, dot-1.1, dpf-3, dpl-1,
dpm-3, dpy-1, dpy-18, dpy-22, dpy-23, dpy-26, dpy-27, dpy-30, dpy-9, drap-1, drd-50, drh-1, drr-1, drr-2, dsb-1, dsb-2, dscc-1, dtmk-1, duo-1, duo-3, duox-2, dus-2, dvc-1, dyf-19, dyf-3,
dyn-1, dys-1, eak-3, ears-2, eas-1, eat-16, eat-5, ech-1.2, ech-2, ech-4, ech-5, edc-4, edg-1, eea-1, eef-1A.1, eef-1B.1, eef-1B.2, eef-1G, eef-2, eel-1, efl-1, efr-3, egas-1, egg-5, egl-2,
egl-21, egl-30, egli-1, ego-2, ehs-1, eif-1, eif-1.A, eif-2A, eif-2Bbeta, eif-2Bepsilon, eif-2beta, eif-2Bgamma, eif-2gamma, eif-3.B, eif-3.C, eif-3.D, eif-3.E, eif-3.H, eif-3.I, eif-3.J, eif-6, ekl-1, ekl-4, elb-1, elks-1,
elo-6, elo-8, elt-6, emb-1, emb-4, emb-5, emc-3, emc-6, eme-1, emr-1, end-3, enpl-1, ent-1, ent-6, enu-3.1, enu-3.2, enu-3.3, enu-3.5, enu-3.6, eor-1, eor-2, epc-1, epg-4, epg-6, epg-7,
epg-8, ephx-1, epn-1, erfa-1, erfa-3, ergi-3, ergo-1, erh-1, eri-12, eri-5, erl-1, ets-6, evl-14, exo-1, exo-3, exoc-7, exoc-8, exos-3, exos-4.1, exos-8, exos-9, eya-1, fahd-1, fan-1, far-7,
farl-11, fars-2, fau-1, fbf-2, fbxa-101, fbxa-106, fbxa-108, fbxa-111, fbxa-114, fbxa-12, fbxa-120, fbxa-128, fbxa-140, fbxa-145, fbxa-164, fbxa-176, fbxa-210, fbxa-219, fbxa-24, fbxa-3, fbxa-37, fbxa-71, fbxa-76, fbxa-77, fbxa-90,
fbxa-94, fbxa-95, fbxa-99, fbxb-100, fbxb-106, fbxb-112, fbxb-38, fbxb-58, fbxb-7, fbxb-85, fbxb-88, fbxb-97, fbxc-19, fbxc-23, fbxc-44, fbxc-50, fbxc-51, fbxc-52, fcd-2, fce-2, fdgt-1, fdps-1, fib-1, fic-1, figl-1,
fipr-17, fipr-29, fkb-1, fkb-2, fkb-6, FKBP-2, fkh-7, fld-1, flp-23, fog-1, fog-2, frg-1, frh-1, frl-1, frm-1, frm-10, frm-8, frpr-14, ftt-2, fubl-2, fubl-3, fusm-2, fust-1, fut-4, gad-1,
gap-3, gars-1, gasr-8, gba-1, gba-2, gbas-1, gbf-1, gcc-1, gcn-1, gcn-2, gcy-11, gcy-18, gcy-25, gcy-28, gcy-33, gcy-35, gei-1, gei-14, gei-17, gei-6, gex-3, gfi-3, gfm-1, git-1, glb-14,
glb-31, glb-7, gld-3, glit-1, gln-5, gln-6, glna-3, glo-4, glod-4, glr-6, glr-7, gly-11, gly-13, gly-4, gly-5, gly-6, gly-7, gly-9, gmeb-1, gmn-1, gmps-1, gob-1, gon-14, gon-4, gpa-1,
gpa-9, gpap-1, gpb-1, gpb-2, gpd-1, gpd-4, gpr-1, gpr-2, gras-1, grh-1, grl-13, grld-1, grp-1, grsp-1, grsp-3, gskl-2, gsp-2, gsr-1, gss-1, gst-18, gst-27, gst-7, gstk-1, gsy-1, gtbp-1,
gtf-2E2, gtf-2H1, gtsf-1, gut-2, hach-1, haf-3, haf-4, haf-6, haf-9, har-1, hat-1, hcp-1, hcp-3, hcp-4, hcp-6, hda-1, hda-11, hda-6, hecw-1, hel-1, heri-1, hex-3, hgap-1, hgap-2, hif-1,
hil-2, hil-3, hil-4, hil-5, hil-7, him-17, hinf-1, hint-3, hip-1, his-1, his-2, his-24, his-3, his-4, his-48, his-72, hlh-30, hmg-1.1, hmg-1.2, hmg-12, hmg-20, hmg-6, hmgs-1, hphd-1, hpo-10,
hpo-18, hpo-2, hpo-29, hpo-32, hpo-36, hpo-9, hpr-17, hpr-9, hrde-4, hrg-1, hrpa-1, hrpf-1, hrpf-2, hrpk-1, hrpr-1, hrpu-1, hrpu-2, hsb-1, hsd-2, hsp-1, hsp-110, hsp-16.2, hsp-16.41, hsp-3, hsp-6,
hsp-60, hsp-90, hsr-9, hst-2, hst-6, htz-1, hut-1, hxk-2, hxk-3, hyl-1, hyls-1, icd-1, icd-2, icp-1, idhb-1, idhg-1, ife-2, ife-3, ife-4, ifet-1, iff-2, ift-43, ify-1, ikke-1, ile-1,
ile-2, ima-1, ima-2, ima-3, imb-1, imb-2, imb-3, immp-1, immt-1, immt-2, imp-1, imp-2, imp-3, impt-1, ins-33, ins-37, ins-39, ints-1, ints-11, ints-2, ints-4, ints-5, ints-8, ints-9, ipgm-1,
ipla-2, ipla-3, ipla-6, ire-1, irk-3, irld-24, irld-27, irld-28, irld-30, irld-34, irld-4, irld-48, irld-49, irld-50, irld-63, irld-66, irld-67, islo-1, isp-1, isw-1, isy-1, itsn-1, itx-1, ivph-3, jhdm-1,
jip-1, jmjc-1, jmjd-1.2, jmjd-4, jtr-1, jun-1, kbp-3, kbp-4, kbp-5, kcnl-1, kel-1, kel-3, kgb-1, kin-14, kin-20, kin-29, klc-1, kle-2, klf-1, klp-11, klp-12, klp-15, klp-16, klp-18, klp-19,
klp-7, knl-1, knl-2, knl-3, krr-1, ksr-2, kup-1, kvs-3, larp-1, larp-5, lbp-9, ldp-1, lea-1, lec-1, lec-12, lem-2, lem-3, lem-4, lep-2, let-391, let-607, let-630, let-70, let-858, let-92,
let-99, lev-9, lex-1, lgc-35, lgc-44, lgc-9, lgg-1, lgg-2, lgg-3, lido-13, lido-15, lido-7, lido-8, lido-9, lig-1, lig-4, lin-13, lin-14, lin-15B, lin-23, lin-24, lin-25, lin-28, lin-3, lin-35,
lin-36, lin-38, lin-40, lin-42, lin-45, lin-46, lin-49, lin-5, lin-53, lin-54, lin-56, lin-59, lin-65, lin-66, lin-7, lin-9, lit-1, lmd-2, lmp-1, lmtr-3, lmtr-5, lnp-1, lpd-2, lpd-3, lpd-6,
lpd-7, lpd-9, lrk-1, lron-10, lron-3, lsm-1, lsm-5, lsm-6, lst-5, lst-6, lsy-13, lsy-2, ltd-1, maa-1, mac-1, madf-11, madf-2, madf-6, madf-8, maea-1, mafr-1, mai-2, mak-2, malt-1, mam-6,
manf-1, mans-3, maoc-1, maph-1.2, maph-1.3, marb-1, marc-6, mars-1, mask-1, math-1, math-31, math-33, mbf-1, mbk-1, mboa-6, mboa-7, mcd-1, mcm-10, mcm-2, mcm-3, mcm-4, mcm-7, mcrs-1, mdf-1, mdf-2,
mdh-2, mdl-1, mdt-1.2, mdt-15, mdt-18, mdt-19, mdt-20, mdt-22, mdt-26, mdt-6, mec-19, mec-6, meg-3, mek-5, mekk-3, mel-28, mel-46, memb-1, mes-2, mes-4, met-1, metl-1, metl-2, metl-6, mev-1,
mex-1, mex-3, mff-2, mib-1, mics-1, micu-1, mif-1, mif-3, mif-4, mig-1, mig-14, mig-5, mihp-1, misc-1, mix-1, miz-1, mksr-2, mlc-5, mlcd-1, mltn-2, mltn-3, mma-1, mnat-1, mnk, mnk-1,
moag-4, mob-2, mob-3, mod-5, mog-3, mog-4, mom-1, morc-1, mpc-1, mpc-2, mpdu-1, mppa-1, mppb-1, mpz-3, mpz-5, mrck-1, mre-11, mrg-1, mrpl-1, mrpl-12, mrpl-15, mrpl-17, mrpl-18, mrpl-23, mrpl-28,
mrpl-35, mrpl-36, mrpl-37, mrpl-39, mrpl-40, mrpl-45, mrpl-46, mrpl-47, mrpl-49, mrpl-55, mrps-10, mrps-15, mrps-16, mrps-17, mrps-21, mrps-24, mrps-28, mrps-31, mrps-35, mrps-6, mrps-7, mrs-2, mrt-2, mtcu-2, mtm-1,
mtm-3, mtm-5, mtm-6, mtm-9, mtq-2, mtr-4, mtx-1, mus-81, mut-14, mut-15, mut-7, myrf-1, mzt-1, nap-1, nape-1, nape-2, nars-1, nas-10, nas-4, nasp-1, nasp-2, natc-1, nath-10, nbet-1, ncl-1,
ncs-2, ncs-5, ncs-6, ncx-1, ndc-80, ndk-1, ndnf-1, nduf-2.2, nduf-6, nduf-7, nduf-9, ndx-1, ndx-6, nefr-1, nep-17, nep-18, nep-24, nep-26, nep-3, nfi-1, nft-1, nfx-1, nfya-1, nfyc-1, nhl-1,
nhl-2, nhl-3, nhr-105, nhr-119, nhr-12, nhr-121, nhr-141, nhr-142, nhr-170, nhr-180, nhr-186, nhr-193, nhr-228, nhr-235, nhr-239, nhr-255, nhr-256, nhr-277, nhr-32, nhr-35, nhr-40, nhr-47, nhr-48, nhr-49, nhr-54,
nhr-61, nhr-68, nhr-79, nhr-80, nhr-95, nhr-96, nhx-5, nifk-1, nipi-3, nit-1, nkcc-1, nlp-25, nlp-36, nlp-4, nlp-79, nlp-81, nmad-1, nmat-2, noca-1, nog-1, nol-10, nol-56, nol-58, nola-3, nono-1,
nop-1, nos-3, npp-12, npp-13, npp-14, npp-15, npp-18, npp-19, npp-20, npp-22, npp-25, npp-3, npp-6, npp-7, npp-8, npp-9, npr-23, nprt-1, nra-2, nrde-2, nrde-4, nsf-1, nspc-17, nspf-1, nspf-3,
nstp-10, nstp-6, nsun-1, nsun-5, ntl-11, ntl-2.1, nuaf-1, nucb-1, nud-1, num-1, nuo-1, nuo-2, nuo-3, nurf-1, nxf-1, nxf-2, nxt-1, nyn-1, nyn-2, oac-1, oac-39, oac-5, oac-52, oac-7, oef-1,
oga-1, ogt-1, old-1, oma-1, oma-2, ooc-5, orc-1, orc-3, orc-5, osgl-1, ostb-1, ostf-4, otpl-1, otub-2, otub-4, oxi-1, oxy-4, oxy-5, paa-1, pab-1, pab-2, pabp-2, pafo-1, pak-2, pals-22,
pap-1, paqr-1, par-2, pars-1, pars-2, pas-3, pas-4, pas-5, pas-6, pash-1, patr-1, pbrm-1, pbs-1, pbs-2, pbs-3, pcaf-1, pcbd-1, pccb-1, pch-2, pck-1, pck-2, pcmd-1, pcn-1, pcrg-1, pde-1,
pde-12, pde-2, pde-6, pdhb-1, pdhk-2, pdi-1, pdi-2, pdi-3, pdi-6, pdp-1, pdr-1, perm-3, perm-5, pfd-1, pfd-3, pfd-4, pfd-5, pfd-6, pfs-2, pghm-1, pgk-1, pgph-3, phb-1, phb-2, phf-14,
phf-15, phf-31, phip-1, phm-2, pho-11, pho-12, pho-9, pid-3, pid-5, pif-1, pifk-1B, pig-1, piga-1, pigb-1, pigm-1, piit-1, pinn-1, pinn-4, pir-1, pisy-1, pix-1, plk-2, plk-3, plp-2, plpp-1.1,
plpp-1.2, plrg-1, plx-1, pmp-2, pms-2, pnn-1, pola-1, pole-1, pole-4, polh-1, polk-1, poml-4, popl-4, pot-2, ppfr-1, ppgn-1, pph-4.1, pph-4.2, ppk-3, ppm-1.A, ppm-1.D, ppm-1.G, ppm-1.H, ppm-2, pptr-2,
pqbp-1.1, pqn-20, pqn-21, pqn-27, pqn-41, pqn-42, pqn-51, pqn-53, pqn-59, pqn-70, pqn-71, pqn-80, pqn-83, pqn-87, pqn-94, praf-3, prcc-1, prde-1, prdh-1, prdx-2, pri-2, prmt-1, prmt-5, prmt-9, pro-1,
pro-3, prom-1, prp-19, prp-21, prp-6, prp-8, prpf-4, prx-19, psf-1, psf-2, pstk-1, ptp-1, ptr-22, ptrn-1, puf-9, pus-1, pvf-1, pyc-1, qars-1, rab-1, rab-11.1, rab-14, rab-18, rab-3, rab-39,
rab-5, rab-7, rad-23, rad-51, rad-54.L, rad-54.L2, rae-1, ragc-1, ral-1, ran-1, ran-4, ran-5, rbbp-5, rbc-2, rbd-1, rbf-1, rbg-1, rbg-2, rbg-3, rbm-12, rbm-25, rbm-28, rbm-3.1, rbm-3.2, rbm-39,
rbm-42, rbm-7, rbr-2, rbx-1, rcor-1, rde-10, rde-11, rde-2, rde-3, rde-4, rde-8, rec-1, reps-1, rfc-4, rfl-1, rfp-1, rft-2, rfth-1, rga-1, rga-2, rga-3, rga-8, rgr-1, rgs-1, rgs-4,
rgs-5, rheb-1, rhr-2, rib-2, ric-19, rict-1, rig-4, ril-1, rilp-1, rin-1, riok-1, riok-2, rme-4, rme-8, rmh-2, rnf-1, rnf-121, rnh-2, rnp-2, rnp-6, rnr-1, rocf-1, rom-1, rom-4, rom-5,
romo-1, rpa-1, rpa-2, rpac-19, rpb-10, rpb-11, rpb-12, rpb-3, rpb-6, rpb-7, rpl-10a, rpl-10L, rpl-11.2, rpl-12, rpl-13, rpl-14, rpl-15, rpl-17, rpl-18, rpl-18A, rpl-19, rpl-21, rpl-22, rpl-23, rpl-23A.2,
rpl-24, rpl-26, rpl-28, rpl-29, rpl-3, rpl-30, rpl-31, rpl-32, rpl-34, rpl-35, rpl-35A, rpl-36, rpl-36A, rpl-37A, rpl-38, rpl-39, rpl-4, rpl-41.2, rpl-5, rpl-6, rpl-7, rpl-7A, rpl-9, rpn-11, rpn-12,
rpn-13, rpn-2, rpn-3, rpn-5, rpn-7, rpn-8, rpn-9, rpoa-2, rps-10, rps-11, rps-12, rps-13, rps-14, rps-15, rps-15A, rps-17, rps-19, rps-20, rps-21, rps-23, rps-24, rps-25, rps-26, rps-27, rps-27A,
rps-28, rps-29, rps-3, rps-3A, rps-4, rps-5, rps-6, rps-7, rps-8, rps-9, rpsa-1, rpt-1, rpt-2, rpt-4, rpt-6, rrf-2, rsa-1, rsa-2, rsd-2, rsd-3, rsl-24D1, rsp-1, rsp-2, rsp-3, rsp-5,
rsp-6, rsp-7, rsp-8, rsr-1, rsy-1, rtcb-1, rtfo-1, rund-1, ruvb-1, ruvb-2, sam-4, san-1, saps-1, sar-1, sas-1, sas-4, sas-5, sas-6, sax-2, sbp-1, sbt-1, scc-1, scc-2, sco-1, scpl-3,
scyl-1, sdc-2, sdha-1, sdz-1, sdz-32, sdz-7, sea-2, sec-15, sec-16A.1, sec-16A.2, sec-24.1, sec-24.2, sec-3, sec-5, sec-61.B, sec-61.G, seip-1, sek-3, sel-10, sel-9, sep-1, ser-4, serp-1.1, serp-1.2, set-10,
set-11, set-16, set-2, set-21, set-26, set-31, set-4, set-5, set-9, sft-1, sftb-1, sftd-3, sfxn-1.4, sgo-1, sgt-1, shc-1, sig-7, simr-1, sin-3, sip-1, sir-2.1, sir-2.2, ska-1, ska-3, skn-1,
skr-18, skr-19, slc-17.6, slc-25A32, slc-25A42, slc-28.2, slc-30A9, slcr-46.2, sld-2, slrp-1, sly-1, sma-3, smc-3, smc-4, smc-5, smcl-1, smcr-8, smg-2, smg-8, smgl-2, smi-1, smn-1, smo-1, smr-1, sms-2,
sms-3, sms-5, smu-1, smu-2, smz-1, sna-2, snb-1, snf-10, snf-5, snf-6, snfc-5, snpc-3.4, snr-1, snr-2, snr-3, snr-4, snr-6, snrp-40.1, snt-2, snt-6, snu-66, snx-1, snx-13, snx-3, soap-1,
sod-2, soem-1, sol-2, sop-2, sop-3, sor-3, spas-1, spat-1, spat-2, spat-3, spc-1, spcs-2, spd-1, spd-2, spd-5, spds-1, spe-17, spe-19, spe-38, spe-39, spe-43, spe-44, spe-48, spg-7, sphk-1,
spk-1, spl-3, spn-4, spo-11, spr-2, spsb-1, spsb-2, spt-16, spt-4, sptf-3, sqd-1, sqst-1, sqv-1, sqv-3, sqv-6, srab-12, srab-25, srbc-20, srd-20, srd-38, sre-21, sre-23, sre-37, sre-40, sre-43,
sre-44, sre-45, sre-46, sre-9, srh-100, srh-113, srh-128, srh-16, srh-170, srh-2, srh-220, srh-236, srh-250, srh-274, srh-34, srh-36, srh-8, srh-87, srh-89, sri-29, sri-36, sri-4, sri-5, sri-50, sri-53,
sri-60, sri-61, srj-26, srp-1, srp-7, SRP54, srpa-68, srpa-72, srr-10, srt-13, srt-42, srt-44, srt-50, srt-52, srt-61, sru-47, srv-15, srw-112, srw-115, srw-129, srw-136, srw-23, srx-101, srx-12, srx-21,
srx-28, srx-41, srx-93, srz-5, srz-58, srz-97, ssb-1, ssup-72, sta-1, sti-1, str-138, str-148, str-171, str-92, str-93, strm-1, sucg-1, such-1, sucl-1, suco-1, suds-3, sup-35, sup-9, supr-1, sur-2,
swp-1, sws-1, swsn-1, swsn-3, swsn-4, swsn-6, swt-4, swt-7, syd-2, syf-2, sygl-1, sym-3, sym-4, symk-1, syp-1, syp-3, syp-4, syp-5, syx-16, syx-4, syx-5, szy-20, taco-1, tads-1, taf-10,
taf-11.3, taf-12, taf-3, taf-4, taf-6.1, taf-6.2, taf-8, tag-123, tag-124, tag-266, tag-267, tag-280, tag-281, tag-294, tag-30, tag-322, tag-325, tag-340, tag-342, tag-353, tag-65, tars-1, tasp-1, tba-2, tba-7,
tbb-1, tbc-1, tbc-11, tbc-14, tbc-20, tbcd-1, tbck-1, tbg-1, tcab-1, tcer-1, tcl-2, teg-1, tent-5, tfg-1, tftc-1, thoc-3, thoc-5, thoc-7, tiar-1, tiar-2, tig-2, tim-1, timm-17B.1, timm-23, tin-9.1,
tin-9.2, tipn-1, tir-1, tlp-1, tmbi-4, tmed-1, tmed-10, tmem-107, tni-3, tns-1, tofu-1, tofu-2, tofu-7, tomm-20, top-2, tos-1, tpp-2, tra-1, tra-3, tra-4, trap-1, trap-2, trap-3, trap-4, tre-1,
trm-1, trm-2A, trp-2, trpp-1, trpp-10, trr-1, try-3, try-5, tsen-2, tsen-34, tsn-1, tsp-21, ttb-1, ttc-37, ttc-4, ttc-7, ttll-4, ttm-5, ttr-24, ttr-25, ttr-57, ttx-1, tub-2, tufm-1, tufm-2,
tut-2, twk-46, twk-5, txbp-3, txdc-9, tyra-2, uaf-2, uba-2, uba-5, ubc-12, ubc-19, ubc-25, ubc-3, ubc-6, ubc-7, ubc-9, ubh-2, ubh-4, ubl-5, ubq-1, ubq-2, ubql-1, ubr-4, ubr-5, ubxn-1,
ubxn-2, ubxn-3, ubxn-6, ucr-1, ucr-2.1, ucr-2.2, uda-1, uev-1, ufbp-1, ufd-2, ufd-3, uggt-1, ugt-12, ugt-34, ugt-40, ugt-63, ugt-64, ulp-3, umps-1, unc-101, unc-103, unc-108, unc-11, unc-112, unc-115,
unc-14, unc-16, unc-23, unc-25, unc-33, unc-34, unc-36, unc-40, unc-45, unc-49, unc-50, unc-59, unc-69, unc-75, unc-76, unc-80, unc-85, uri-1, urm-1, usp-3, usp-39, usp-46, usp-48, utp-20, vab-10,
vab-19, vab-23, vamp-8, vbh-1, vdac-1, vglu-2, vha-1, vha-12, vha-13, vha-14, vha-15, vha-16, vha-17, vha-19, vha-8, vha-9, vhp-1, vig-1, vpr-1, vps-15, vps-2, vps-24, vps-25, vps-28, vps-32.1,
vps-33.1, vps-37, vps-39, vps-4, vps-45, vps-50, vps-51, vps-60, vps-8, vrp-1, vwa-8, wago-10, wago-4, wapl-1, wdr-46, wdr-5.1, wdr-5.3, wee-1.3, wht-2, wht-3, wip-1, wrb-1, wrm-1, wrt-3, wrt-5,
wts-1, wve-1, wwp-1, xbp-1, xnd-1, xpa-1, xpd-1, xpf-1, xpo-3, xrep-4, xrn-2, Y54G9A.7, Y74C10AM.1, zen-4, zfp-1, zfp-3, zhit-1, zhp-2, zhp-4, zip-1, zip-12, zip-2, zip-3, zip-4, zip-7,
zipt-1, zipt-11, zipt-7.2, zipt-9, znf-207, znf-598, zoo-1, ztf-17, ztf-3, ztf-7, ztf-9, zwl-1, zyg-1, zyg-8, zyg-9, zyx-1
